# rhythmic process (GO:0048511)

Organism: Mus musculus
Source: miEAA, GO Annotations indirect mature

microRNAs (20):
mmu-miR-181a-5p, mmu-miR-339-5p, mmu-miR-34b-5p, mmu-miR-301b-3p, mmu-miR-541-5p, mmu-miR-26a-5p, mmu-miR-24-3p, mmu-miR-136-5p, mmu-miR-466i-3p, mmu-miR-216a-5p, mmu-miR-19b-3p, mmu-miR-760-5p, mmu-miR-216b-5p, mmu-miR-329-3p, mmu-miR-223-3p, mmu-miR-362-3p, mmu-miR-15a-5p, mmu-miR-451a, mmu-miR-9-5p, mmu-miR-204-5p
